GO term: maturation of SSU-rRNA from tricistronic rRNA transcript (SSU-rRNA, 5.8S rRNA, LSU-rRNA)
Species: Xenopus tropicalis
Database: Gene Ontology annotations
Description: Any process involved in the maturation of a precursor Small SubUnit (SSU) ribosomal RNA (rRNA) molecule into a mature SSU-rRNA molecule from the pre-rRNA molecule originally produced as a tricistronic rRNA transcript that contains the Small Subunit (SSU) rRNA, 5.8S rRNA, and the Large Subunit (LSU) in that order from 5' to 3' along the primary transcript.
Identifier: GO:0000462
Parent terms: is a maturation of SSU-rRNA
Child terms with annotated genes: endonucleolytic cleavage in ITS1 to separate SSU-rRNA from 5.8S rRNA and LSU-rRNA from tricistronic rRNA transcript (SSU-rRNA, 5.8S rRNA, LSU-rRNA) (6); endonucleolytic cleavage to generate mature 3'-end of SSU-rRNA from (SSU-rRNA, 5.8S rRNA, LSU-rRNA) (1); endonucleolytic cleavage to generate mature 5'-end of SSU-rRNA from (SSU-rRNA, 5.8S rRNA, LSU-rRNA) (8); endonucleolytic cleavage in 5'-ETS of tricistronic rRNA transcript (SSU-rRNA, 5.8S rRNA, LSU-rRNA) (9)
Aspect: biological process
Evidence codes: IBA biological aspect of ancestor; IEA electronic annotation

Genes annotated directly (3):
- slx9 (SLX9 ribosome biogenesis factor): acts upstream of or within, IEA
- utp4 (UTP4 small subunit processome component): acts upstream of or within, IEA | involved in, IBA
- utp6 (UTP6 small subunit processome component): acts upstream of or within, IEA | involved in, IBA

Genes annotated directly: involved in, IBA (12):
- nol10 (nucleolar protein 10)
- tsr2 (TSR2, 20S rRNA accumulation, homolog)
- bms1 (BMS1, ribosome biogenesis factor)
- utp3 (UTP3, small subunit processome component)
- wdr43 (WD repeat domain 43)
- utp25 (UTP25, small subunit processor component)
- pwp2 (PWP2, small subunit processome component)
- dcaf13 (DDB1 and CUL4 associated factor 13)
- rps13 (ribosomal protein S13)
- wdr46 (WD repeat domain 46)
- rps16 (ribosomal protein S16)
- dhx37 (DEAH-box helicase 37)

Further genes annotated to more specific terms (12):
- abt1 (activator of basal transcription 1)
- kri1 (KRI1 homolog)
- LOC100488585 (proteasomal ATPase-associated factor 1)
- LOC101733645 (proteasomal ATPase-associated factor 1-like)
- LOC116406508 (proteasomal ATPase-associated factor 1-like)
- LOC116408633 (proteasomal ATPase-associated factor 1-like)
- LOC116408634 (proteasomal ATPase-associated factor 1-like)
- nop9 (NOP9 nucleolar protein)
- rcl1 (RNA terminal phosphate cyclase-like 1)
- rpp40 (ribonuclease P/MRP 40kDa subunit)
- rps21 (ribosomal protein S21)
- tbl3 (transducin (beta)-like 3)
